Organism: Mus musculus (genes given as human orthologs)
Source: Harmonizome dataset MPO Gene-Phenotype Associations
Set type: phenotype
Association: gene-phenotype associations from phenotyping studies of knockout mice
Measurement: association by various assays depending on phenotype

Genes (84):
- ACACB (acetyl-CoA carboxylase beta)
- AGPAT2 (1-acylglycerol-3-phosphate O-acyltransferase 2)
- ANGPTL2 (angiopoietin like 2)
- ARHGAP1 (Rho GTPase activating protein 1)
- ARHGAP5 (Rho GTPase activating protein 5)
- B4GALT1 (beta-1,4-galactosyltransferase 1)
- BAG3 (BAG cochaperone 3)
- BMAL1 (basic helix-loop-helix ARNT like 1)
- BRCA1 (BRCA1 DNA repair associated)
- BSCL2 (BSCL2 lipid droplet biogenesis associated, seipin)
- BUB1B (BUB1 mitotic checkpoint serine/threonine kinase B)
- CAV1 (caveolin 1)
- CBY1 (chibby 1, beta catenin antagonist)
- CCDC57 (coiled-coil domain containing 57)
- CDKAL1 (CDKAL1 threonylcarbamoyladenosine tRNA methylthiotransferase)
- CHD2 (chromodomain helicase DNA binding protein 2)
- CIDEC (cell death inducing DFFA like effector c)
- CISD2 (CDGSH iron sulfur domain 2)
- CNOT3 (CCR4-NOT transcription complex subunit 3)
- COL5A3 (collagen type V alpha 3 chain)
- CSF2 (colony stimulating factor 2)
- DGAT2 (diacylglycerol O-acyltransferase 2)
- DHCR24 (24-dehydrocholesterol reductase)
- DSG4 (desmoglein 4)
- EBF1 (EBF transcription factor 1)
- EFEMP1 (EGF-like fibulin extracellular matrix protein 1)
- ERCC1 (ERCC excision repair 1, endonuclease non-catalytic subunit)
- EWSR1 (EWS RNA binding protein 1)
- FABP5 (fatty acid binding protein 5)
- FBN1 (fibrillin 1)
- GABBR1 (gamma-aminobutyric acid type B receptor subunit 1)
- GATM (glycine amidinotransferase)
- GUCY2C (guanylate cyclase 2C)
- HELLS (helicase, lymphoid specific)
- HNF1A (HNF1 homeobox A)
- IKBKG (inhibitor of nuclear factor kappa B kinase regulatory subunit gamma)
- INS (insulin)
- INSIG1 (insulin induced gene 1)
- ITPRID2 (ITPR interacting domain containing 2)
- KCNJ11 (potassium inwardly rectifying channel subfamily J member 11)
- KL (klotho)
- KRT71 (keratin 71)
- LBR (lamin B receptor)
- LEF1 (lymphoid enhancer binding factor 1)
- LIPA (lipase A, lysosomal acid type)
- LIPE (lipase E, hormone sensitive type)
- LMNA (lamin A/C)
- MAPK8 (mitogen-activated protein kinase 8)
- MBD5 (methyl-CpG binding domain protein 5)
- MCOLN1 (mucolipin TRP cation channel 1)
- MIR378A (microRNA 378a)
- MPV17 (mitochondrial inner membrane protein MPV17)
- OSMR (oncostatin M receptor)
- PDYN (prodynorphin)
- PGF (placental growth factor)
- PHF2 (PHD finger protein 2)
- PLIN1 (perilipin 1)
- PLIN2 (perilipin 2)
- POLG (DNA polymerase gamma, catalytic subunit)
- POU3F2 (POU class 3 homeobox 2)
- PPARD (peroxisome proliferator activated receptor delta)
- PPARG (peroxisome proliferator activated receptor gamma)
- RASSF9 (Ras association domain family member 9)
- RLN3 (relaxin 3)
- SAMD4A (sterile alpha motif domain containing 4A)
- SERPINE1 (serpin family E member 1)
- SERTAD2 (SERTA domain containing 2)
- SH3KBP1 (SH3 domain containing kinase binding protein 1)
- SH3PXD2B (SH3 and PX domains 2B)
- SIK3 (SIK family kinase 3)
- SIRT6 (sirtuin 6)
- SIRT7 (sirtuin 7)
- SMTN (smoothelin)
- SQSTM1 (sequestosome 1)
- SRA1 (steroid receptor RNA activator 1)
- STEAP4 (STEAP4 metalloreductase)
- TERF2IP (TERF2 interacting protein)
- TGFB1 (transforming growth factor beta 1)
- TK2 (thymidine kinase 2)
- TP53 (tumor protein p53)
- TRPV1 (transient receptor potential cation channel subfamily V member 1)
- TWIST2 (twist family bHLH transcription factor 2)
- ZFP36 (ZFP36 zinc finger CCCH-type)
- ZMPSTE24 (zinc metallopeptidase STE24)

Set: abnormal hypodermis fat layer morphology
any structural anomaly of the superficial portion of the subcutaneous tissue which is specialized for fat storage (Mammalian Phenotype Ontology, MP_0011156)
Link: http://www.informatics.jax.org/searches/Phat.cgi?id=MP:0011156
